# VAL

Organism: Homo sapiens
Source: Harmonizome dataset COSMIC Cell Line Gene Mutation Profiles
Set type: cell line
Association: gene-cell line associations by mutation of gene in cell line
Measurement: gene mutation by data aggregation

Genes (375):
RPS6KC1, DUSP10, NOD2, DENND5B, ITGAL, RINT1, RPH3A, HS1BP3, DMAP1, ADAM2, PTPN3, PTPRK, SART1, AXDND1, H4C2, SLC22A24, MUC16, ENPEP, TUSC3, NUP54, PISD, ASCC2, DYSF, HLA-C, ITPR1,
MYC, IGFN1, GRPEL1, RGPD3, MAP2K3, ANP32CP, APBB2, MCF2L2, POMT2, CBFA2T2, DUSP16, POTEH, ADAMTSL1, ZSWIM8, LTBP3, SMAP1, TMEM53, NECTIN1, WNT2, COPB1, NFIB, PITPNC1, HVCN1, PLXNA3, CTH,
UBE4B, SHLD2, RCAN3, UGT1A9, NEUROG2, FMN2, SALL1, IQCF1, NPC1L1, STAT6, GPR83, TRPV6, KRTAP5-2, TNRC6B, GDPD3, KCNIP3, KDM2A, SESTD1, GNE, CARD8, ANAPC1, D2HGDH, SLC22A12, ZBTB33, ESYT2,
ADGRB3, OTX2, TLE2, MYB, IFT70B, EZH2, RALGAPA2, LRP1B, NFE2L3, ZNF408, SDCCAG8, FUBP1, H1-5, ST6GALNAC5, FHIP2B, PRDM14, TTC39B, MEGF8, KCNJ14, PTPRT, SLC39A5, KLHL30, BOC, ZNF618, ARHGDIA,
ZNF157, CASR, GLB1L3, ADCY6, SCN3A, WDR33, UBE2U, AMER3, CCNB3, ELMO1, GRAP2, NAMPTP1, TTC27, ANKRD36C, STAT1, TCEAL6, NEUROD4, GTSF1L, DTX3L, COL20A1, PCDHB13, OPA1, FES, ZNF516, XPO7,
IRF3, NRAP, H2BC21, POLR2B, ADGRV1, CWF19L2, IGLL5, IFIT2, ZNF845, ZFP91-CNTF, CERT1, CAP1, HYAL2, CUL9, EDNRA, ELL, NCAM1, NEU2, SETD5, ABCA10, GPER1, ECT2, AKAP9, STRN, RNF212,
DHRS3, MUC21, LRP2, KAT6A, AKR7A3, ZNG1F, CAMSAP1, CPA2, CHRNA2, BMP2KL, C1QTNF5, RNF216, XPO4, CDH23, TLCD5, BCL2, GRIK5, SMG9, SLC38A4, DISP2, DDC, RABGGTA, TECPR1, SLC30A4, LPIN1,
RANBP2, CYP4B1, EPHA1, KIAA1671, KLHL6, HMCN1, OR13J1, PLIN2, GPR143, IL18RAP, PTPRG, COA3, ZNF708, CDK11A, PKDREJ, BRPF1, ZNF12, ZNF91, RNF152, GNA13, HSPA2, PWP2, SNX31, SZT2, PPFIA4,
MYO18B, DNAH3, RAPGEFL1, SYT1, LACTB2, CEP70, PROM2, KCNJ13, ZZEF1, PCDHA4, SH3PXD2A, CDCP2, CREBBP, VPS41, COG7, CFHR4, ZNF160, PHKA2, SPATA6, PACS2, CDH7, TUT4, BCL6, PCSK5, DYRK1B,
KCNN3, STARD3, FKBP9, VENTX, ZNF430, MDN1, SATB1, PIGM, EVC, DNASE1L2, DDX12P, NR2C2AP, ST14, PAAF1, SYDE2, UMODL1, CTNS, SLC1A5, CNTNAP3B, FMNL3, UROC1, MZF1, TPO, ARFGEF1, DCDC2C,
OR52K1, ANKRD18B, ICA1, GAS2L1, TMC1, H2BC17, PXMP2, ABCC4, GABRB2, CSGALNACT1, WDR36, TXNRD3, PTPRF, ST18, PAK4, GPR161, MGAM, SLC9A7, H3C4, NOP53, TG, LCOR, RAVER2, B3GNT4, DST,
FSTL4, SI, UBA1, DNAH5, CNPY3, NTRK3, PRRC2A, MYADM, SIVA1, COPG1, TAS2R16, UBXN4, ZNF354B, PHF20, TDRD5, PPP1R16B, FLT1, ADAMTSL2, ADAMTS15, CCDC90B, SPINK5, KDR, SYNJ2, ANKRD42, RAPGEF6,
MAGEC1, PKP4, A1CF, CHPT1, SLC36A2, VPS50, BRCA2, EPHA6, BCORL1, SRGAP1, STRADA, KATNAL2, MMP2, MTCL2, PITPNB, ASXL3, HEPHL1, SLC20A2, ATG16L1, ICAM2, MUC4, CHD7, PLIN4, ZNF836, PTER,
YTHDC2, SPAG8, ERBB4, ZNF552, OR6C4, POLR1F, RAB11FIP4, SULT1B1, TMPRSS2, NCAM2, GAS2L3, UNKL, MYRIP, CCDC150, OGN, PNLIPRP3, FAM13B, INSL6, DSCAML1, SLC19A1, TTN, CBLIF, USH2A, TBC1D17, CLEC16A,
SLC13A1, APP, DGKB, OR5H15, NEB, ALG12, PEX5, DOCK10, ZFX, BCR, ZFP91, DNAH10, VIRMA, ARHGAP29, SSH3, GLA, USP17L2, TCF3, LIMD1, TRAM1, SREBF2, LRRC4B, CDK11B, GABRG2, NSDHL
